# ZMYND19

Organism: Homo sapiens
Source: miEAA, NPInter mature

microRNAs (32):
hsa-miR-410-3p, hsa-miR-548f-3p, hsa-miR-380-3p, hsa-miR-495-3p, hsa-miR-299-3p, hsa-miR-2054, hsa-miR-3120-3p, hsa-miR-493-3p, hsa-miR-545-3p, hsa-miR-486-3p, hsa-miR-548a-3p, hsa-miR-524-3p, hsa-miR-548g-3p, hsa-miR-182-3p, hsa-miR-340-3p, hsa-miR-125a-3p, hsa-miR-3159, hsa-miR-4320, hsa-miR-548e-3p, hsa-miR-1279, hsa-miR-541-3p, hsa-miR-548x-3p, hsa-miR-1283, hsa-miR-3143, hsa-miR-656-3p,
hsa-miR-494-3p, hsa-miR-548p, hsa-miR-520d-3p, hsa-miR-302c-3p, hsa-miR-4317, hsa-miR-138-2-3p, hsa-miR-1183
